Gene list: hindbrain structural organization
Species: Danio rerio
Database: FishEnrichr library Phenotype GeneRIF Predicted zscore
Set type: genes predicted for the term from their co-expression with genes already linked to it

Genes (51):
- cdc6 (cell division cycle 6 homolog (S. cerevisiae))
- pth4 (parathyroid hormone 4)
- tnni1a (troponin I type 1a (skeletal, slow))
- pnrc2 (proline-rich nuclear receptor coactivator 2)
- bmp7a (bone morphogenetic protein 7a)
- pcdh1g18 (protocadherin 1 gamma 18)
- cc2d2a (coiled-coil and C2 domain containing 2A)
- snw1 (SNW domain containing 1)
- asb11 (ankyrin repeat and SOCS box containing 11)
- pth1b (parathyroid hormone 1b)
- dkc1 (dyskerin pseudouridine synthase 1)
- zic3 (zic family member 3 heterotaxy 1 (odd-paired homolog, Drosophila))
- mych (myelocytomatosis oncogene homolog)
- tbx16 (T-box transcription factor 16)
- atp2b1a (ATPase plasma membrane Ca2+ transporting 1a)
- ccnd1 (cyclin D1)
- fgf5 (fibroblast growth factor 5)
- zic2b (zic family member 2 (odd-paired homolog, Drosophila) b)
- gdf3 (growth differentiation factor 3)
- klf8 (KLF transcription factor 8)
- vox (ventral homeobox)
- eve1 (even-skipped-like1)
- sox3 (SRY-box transcription factor 3)
- apela (apelin receptor early endogenous ligand)
- nipblb (NIPBL cohesin loading factor b)
- hsp90aa1.2 (heat shock protein 90 alpha family class A member 1, tandem duplicate 2)
- aicda (activation induced cytidine deaminase)
- kcnip3b (potassium voltage-gated channel interacting protein 3b)
- vrtn (vertebrae development associated)
- zic1 (zic family member 1 (odd-paired homolog, Drosophila))
- hsp70.3 (heat shock cognate 70-kd protein, tandem duplicate 3)
- vgll4l (vestigial like 4 like)
- rac1a (Rac family small GTPase 1a)
- slc43a1a (solute carrier family 43 member 1a)
- ddx39ab (DExD-box helicase 39Ab)
- pnn (pinin, desmosome associated protein)
- med10 (mediator complex subunit 10)
- sox11b (SRY-box transcription factor 11b)
- ctcf (CCCTC-binding factor (zinc finger protein))
- cxcr4a (C-X-C motif chemokine receptor 4a)
- gas7a (growth arrest specific 7a)
- dhx33 (DEAH-box helicase 33)
- rapsn (receptor-associated protein of the synapse, 43kD)
- stm (starmaker)
- her5 (hairy-related 5)
- cdkn1bb (cyclin dependent kinase inhibitor 1Bb)
- dvl2 (dishevelled segment polarity protein 2)
- pou5f3 (POU domain, class 5, transcription factor 3)
- fgf1a (fibroblast growth factor 1a)
- ezh2 (enhancer of zeste 2 polycomb repressive complex 2 subunit)
- msi2b (musashi RNA-binding protein 2b)
